Organism: Homo sapiens
Source: Harmonizome dataset PFOCR Pathway Figure Associations 2023
Set type: pathway

Genes (9):
- CD4 (CD4 molecule)
- ITK (IL2 inducible T cell kinase)
- LAT (linker for activation of T cells)
- LCK (LCK proto-oncogene, Src family tyrosine kinase)
- MTOR (mechanistic target of rapamycin kinase)
- PLCG1 (phospholipase C gamma 1)
- RAG1 (recombination activating 1)
- RAG2 (recombination activating 2)
- SRC (SRC proto-oncogene, non-receptor tyrosine kinase)

Set: PMC261890__F8
T Cell Receptor-Independent Basal Signaling via Erk and Abl Kinases Suppresses RAG Gene Expression (Pathway Figure Optical Character Recognition, )
Study: PMC261890
Link: https://pfocr.wikipathways.org/figures/PMC261890__F8.html
